# fatty acid omega-oxidation

Organism: Macaca mulatta
Source: Gene Ontology annotations
Aspect: biological process
Evidence codes: IEA electronic annotation

A fatty acid oxidation process in which the methyl group at the end of the fatty acid molecule (the omega carbon) is first oxidized to a hydroxyl group, then to an oxo group, and finally to a carboxyl group. The long chain dicarboxylates derived from omega-oxidation then enter the beta-oxidation pathway for further degradation.

Genes annotated directly (3):
- ADH4 (alcohol dehydrogenase 4 (class II), pi polypeptide): involved in, IEA
- ADH5 (alcohol dehydrogenase 5 (class III), chi polypeptide): involved in, IEA
- CYP4V2 (cytochrome P450 family 4 subfamily V member 2): involved in, IEA

Identifier: GO:0010430
Parent terms: is a fatty acid oxidation
